histone H3S10 kinase activity
Gallus gallus, Gene Ontology annotations

Catalysis of the reaction: histone H3-serine (position 10) + ATP = histone H3-phosphoserine (position 10) + ADP. This reaction is the addition of a phosphate group to the serine residue at position 10 of histone H3.

Identifier: GO:0035175
Synonyms: histone kinase activity (H3-S10 specific); histone serine kinase activity (H3-S10 specific); histone-serine kinase activity (H3-S10 specific)
Parent terms: is a protein serine/threonine kinase activity; is a histone H3 kinase activity
Aspect: molecular function
Evidence codes: IEA electronic annotation

Genes annotated directly (2):
- VRK1 (VRK serine/threonine kinase 1): enables, IEA
- RPS6KA5 (ribosomal protein S6 kinase A5): enables, IEA
